Organism: Xenopus tropicalis
Source: Alliance of Genome Resources disease annotations
Evidence codes: IEA electronic annotation

Associated genes (11):
- gucy2c (guanylate cyclase 2C): implicated via orthology, IEA based on Gucy2c (Mmu)
- pparg (peroxisome proliferator activated receptor gamma): implicated via orthology, IEA based on Pparg (Mmu)
- sirt3 (sirtuin 3): implicated via orthology, IEA based on Sirt3 (Mmu)
- neil1 (nei-like DNA glycosylase 1): implicated via orthology, IEA based on Neil1 (Mmu)
- acsm3 (acyl-CoA synthetase medium chain family member 3): implicated via orthology, IEA based on Acsm3 (Mmu)
- ddx17 (DEAD-box helicase 17): implicated via orthology, IEA based on DBP2 (Sce)
- ppargc1a (PPARG coactivator 1 alpha): marker via orthology, IEA based on Ppargc1a (Rno)
- lep (leptin): implicated via orthology, IEA based on Lep (Mmu)
- prkci (protein kinase C iota): implicated via orthology, IEA based on Prkci (Mmu)
- ctf1 (cardiotrophin 1): implicated via orthology, IEA based on Ctf1 (Mmu)
- ddx5 (DEAD-box helicase 5): implicated via orthology, IEA based on DBP2 (Sce)

Further genes annotated to more specific terms (15):
atp2a2, bax, bcl2, cela2a, dyrk1a.2, enpp1, fadd, fas, hsd11b1, LOC100498609, LOC101734343, LOC116412071, lpl, tmem18, tp53inp1

Disease: abdominal obesity-metabolic syndrome
A syndrome that is characterized by abdominal obesity, blood lipid disorders, inflammation, insulin resistance or full-blown diabetes, and increased risk of developing cardiovascular disease.
Identifier: DOID:0060611
Parent terms: is a autosomal dominant disease; is a Metabolic Syndrome; is a Abdominal Obesity
Child terms with annotated genes: abdominal obesity-metabolic syndrome 3 (1); abdominal obesity-metabolic syndrome 4 (4); abdominal obesity-metabolic syndrome 1 (11)
